Organism: Homo sapiens
Source: Rat Genome Database disease ontology annotations
Evidence codes: EXP inferred from experiment; ISO sequence orthology

Genes annotated directly (4):
- CXCL8 (C-X-C motif chemokine ligand 8): EXP from CTD PMID:11280320
- NTRK2 (neurotrophic receptor tyrosine kinase 2): ISO PMID:25880108
- SCN8A (sodium voltage-gated channel alpha subunit 8): EXP from CTD PMID:23382806
- SCN9A (sodium voltage-gated channel alpha subunit 9): EXP from CTD PMID:23382806

Disease: Postherpetic Neuralgia
Pain in nerves, frequently involving facial SKIN, resulting from the activation the latent varicella-zoster virus (HERPESVIRUS 3, HUMAN). The two forms of the condition preceding the pain are HERPES ZOSTER OTICUS; and HERPES ZOSTER OPHTHALMICUS. Following the healing of the rashes and blisters, the pain sometimes persists.
Identifier: DOID:9002512
Parent terms: is a Neuralgia
